Organism: Homo sapiens
Source: miEAA, NPInter mature

microRNAs (1):
- hsa-miR-106a-3p

microRNA set: RP11-380G5.2
